SLC25A40
Homo sapiens, miEAA, NPInter mature

microRNAs (2):
hsa-miR-328-3p, hsa-miR-490-3p
